# microglia differentiation

Organism: Danio rerio
Source: Gene Ontology annotations
Aspect: biological process
Evidence codes: IMP mutant phenotype

The process in which a relatively unspecialized cell acquires specialized features of a microglial cell. Microglia are glial cells that act as the immune cells of the central nervous system. They form part of the supporting structure of this system.

Genes annotated directly (2):
- csf1ra (colony stimulating factor 1 receptor, a): acts upstream of or within, IMP PMID:22493295
- xpr1b (xenotropic and polytropic retrovirus receptor 1b): acts upstream of or within, IMP PMID:25220463

Further genes annotated to more specific terms (5):
csf1rb, nlrc3l, nrros, slc7a7, sumf1

Identifier: GO:0014004
Synonyms: microglial cell differentiation
Parent terms: is a glial cell differentiation; is a macrophage differentiation; part of central nervous system development
Child terms with annotated genes: microglia development (6)
